RASSF2
Homo sapiens, miEAA, miRTarBase mature

microRNAs (38):
- hsa-miR-942-5p
- hsa-miR-6849-3p
- hsa-miR-200b-3p
- hsa-miR-19a-3p
- hsa-miR-497-5p
- hsa-miR-650
- hsa-miR-4768-3p
- hsa-miR-16-5p
- hsa-miR-3121-5p
- hsa-miR-3667-3p
- hsa-miR-3612
- hsa-miR-3120-5p
- hsa-miR-1227-3p
- hsa-miR-5589-3p
- hsa-miR-6888-3p
- hsa-miR-3613-3p
- hsa-miR-6515-5p
- hsa-miR-6745
- hsa-miR-363-5p
- hsa-miR-8485
- hsa-miR-3191-5p
- hsa-miR-6768-5p
- hsa-miR-4480
- hsa-miR-200c-3p
- hsa-miR-15b-5p
- hsa-miR-429
- hsa-miR-6838-5p
- hsa-miR-195-5p
- hsa-miR-424-5p
- hsa-miR-455-5p
- hsa-miR-3165
- hsa-miR-200a-3p
- hsa-miR-141-3p
- hsa-miR-19b-3p
- hsa-miR-124-3p
- hsa-miR-15a-5p
- hsa-miR-4443
- hsa-miR-4433a-3p
